# SNU216

Organism: Homo sapiens
Source: Harmonizome dataset CCLE Cell Line Gene CNV Profiles
Set type: cell line
Association: gene-cell line associations by copy number variation of gene across cell lines
Measurement: copy number variation by microarray

Gastric cancer cell line. (BRENDA Tissue and Enzyme Source Ontology, BTO_0004988)

High copy number (1359):
WNT3, EFCAB13, RPRML, ITGB1, ITGB3, CCDC7, BAGE, COMMD3-BMI1, MYL4, GOSR2, EPC1, BMI1, WNT9B, MIR5089, AGAP1, CDK5R1, PSMD11, NSFP1, ARL17A, KRT222, SMARCE1, CCR7, LOC100129055, CDC27, NF1,
KLHL10, KLHL11, ACLY, COPRS, BAGE4, BAGE2, BAGE3, ODAD4, MGME1, OVOL2, SNORD17, SNX5, KAT14, PET117, PCNA, PCNA-AS1, TMEM230, LINC01433, LOC643406, LINC00658, SPEF1, CDC25B, CENPB, SLC23A2, PRNT,
PRNP, PRND, AP5S1, ADRA1D, ADAM33, GFRA4, ATRN, RASSF2, SMOX, SIGLEC1, SLC4A11, DNAAF9, MIR103B2, MIR103A2, ITPA, PANK2, LINC00654, RNF24, CHGB, LRRN4, TRMT6, GPCPD1, BMP2, DDRGK1, LZTS3,
SHLD1, FERMT1, CRLS1, FASTKD5, MCM8, MAVS, UBOX5-AS1, UBOX5, AVP, OXT, MRPS26, GNRH2, ISM1, ISM1-AS1, SPTLC3, MED18, ATP5IF1, DNAJC8, SESN2, HAO1, TMX4, ARL4D, MIR2117, ARHGAP23, OMG,
EVI2B, EVI2A, LINC00910, PTPRA, VPS16, EBF4, CPXM1, C20orf141, PCED1A, TMEM239, IDH3B, TGM3, TGM6, SNORD119, SNRPB, MIR1292, NOP56, TMC2, SNORD86, SNORD57, SNORA51, SNORD110, SNORD56, ZNF343, PDYN,
SIRPA, STK35, DEFB127, SOX12, NRSN2, TRIB3, ZCCHC3, DEFB132, DEFB126, DEFB128, DEFB129, MIR4724, RAB11FIP4, BTBD3, SLX4IP, LAMP5, MKKS, SNAP25, JAG1, TPTE, BFSP1, BANF2, ABCC1, PROKR2, ADISSP,
DSTN, HSPA12B, RRBP1, MACROD2-AS1, NDUFAF5, FLRT3, ESF1, TASP1, VIRMA, ELK2AP, CDS2, KIF16B, LRRC37A2, NT5C3B, FKBP10, JUP, P3H4, HAP1, GAST, MIR4758, RPS21, CABLES2, NSF, KRT28, ZNF595,
SLC25A18, SIRPG, LOC100289473, ERCC4, TBC1D20, SLC52A3, CSNK2A1, SRXN1, RBCK1, TCF15, ANGPT4, RSPO4, FAM110A, PSMF1, SIRPD, TMEM74B, C20orf202, SIRPB2, NSFL1C, SNPH, SDCBP2-AS1, FKBP1A-SDCBP2, SDCBP2, FKBP1A, SNAP25-AS1,
PAK5, ANKEF1, LOC339593, C20orf96, KRT24, KRT26, KRT27, KRT25, PCSK2, SEL1L2, ZNF718, UPK3BL1, POLR2J2, C17orf75, RHBDL3, SRCIN1, EPOP, MIR4734, MIR4726, ADRM1, LAMA5, PCGF2, MLLT6, CISD3, RAD21L1,
SCRT2, OTOR, SNRPB2, BCAS3, CLIC1, MPIG6B, DDAH2, MSH5-SAPCD1, MSH5, AIF1, APOM, BAG6, SNORA38, PRRC2A, MIR4646, LY6G5C, LY6G5B, CSNK2B, GPANK1, C6orf47, LY6G6C, LY6G6E, LY6G6D, LY6G6F, ABHD16A,
SHISA9, SNORA21, RPL23, LASP1, PIP4K2B, DEFB125, HINT1, LYRM7, CDC42SE2, WDR72, MYO1D, KANSL1-AS1, DHX8, ETV4, MEOX1, KANSL1, SPDYE2B, SPDYE2, RASA4, KMT2C, ASIC2, OR4F5, PSMB3, MAFB, SPACA3,
RIN2, NAA20, SCP2D1-AS1, SCP2D1, LOC100270804, LINC00652, LOC100130264, CPNE3, WFDC8, WFDC6, SPINT3, EPPIN, EPPIN-WFDC6, LRP5, ZSWIM1, SPATA25, NEURL2, WFDC9, WFDC10A, WFDC11, WFDC3, DNTTIP1, UBE2C, ZSWIM3, WFDC10B,
WFDC13, TNNC2, PLTP, CTSA, PCIF1, ACOT8, INPP5B, SNX21, FHL3, UTP11, POU3F1, SF3A3, KRT10-AS1, KRT10, PSKH2, DZANK1, LINC00851, MIR3192, POLR3F, RBBP9, SEC23B, SMIM26, CRNKL1, WFDC2, DTD1,
E2F5, RBIS, CA13, CA3, CA2, LOC339568, LOC100500773, SLC24A3, GDF6, WWP1, RMDN1, SACK1D, PPP1R16B, LOC100288748, PLCB4, PLEKHF2, MROH8, GEM, CDH17, LINC02906, TMEM67, CIBAR1, RBM12B-AS1, RBM12B, SLC35H1,
CDH22, ZNF334, ZNF663P, OCSTAMP, ELMO2, MKRN7P, MMP9, PDP1, MIR378D2, CD40, CIBAR1-DT, PLCB1, DHX35, SYS1-DBNDD2, DBNDD2, SYS1, TP53TG5, PIGT, CNGB3, TRIQK, SLC32A1, ACTR5, SPINT4, SLC13A3, PCBP1,
SLC2A10, TP53RK, PCBP1-AS1, FAM138A, EMILIN3, LPIN3, PLCG1, ARHGEF5, CA1, MLLT10P1, TSPYL5, ATP6V0D2, INTS8, FSBP, RAD54B, CCDC34, LGR4, THRA, LINC01298, NDUFAF6, TP53INP1, CCNE2, MIR3150B, MIR3150A, MATN4,
RBPJL, SDC4, DCAF4L2, SRC, ZNF335, SLC7A13, MMP16, ENTPD6, CTHRC1, FZD6, MTDH, C2orf42, SLC25A32, ARHGAP40, VSTM2L, FLJ46284, ADIG, KIZ, LASP1NB, ESRP1, OSER1-DT, JPH2, OSER1, MIR875, MIR599,
COX6C, RGS22, R3HDML, TOP1, FRG1BP, TTI1, KIAA1755, SYNDIG1, BPI, RPRD1B, RNF19A, CTNNBL1, FLJ33581, DCAF13, LOC100287792, MED24, CSF3, LBP, TGM2, GGTLC1, SLC12A5, STK4-DT, TOMM34, YWHAB, PABPC1L,
PABPC1, CFAP418, CHD6, RPN2, MANBAL, GHRH, RPL30, SNORA72, CPQ, RIDA, RIMS4, ERICH5, KCNK15, VSX1, LINC01816, CCN5, SLEAR, ACSS1, LOC284798, PYGB, LINC00489, MIR3151, BAALC-AS1, BAALC-AS2, LAPTM4B,
SLPI, NNAT, BLCAP, CST7, APMAP, MIR548AO, NKX2-4, CNBD1, ADA, PKIG, FBXO47, FBXO43, POLR2K, PTDSS1, MIR3646, GDAP1L1, FITM2, ATP6V1C1, LINC01260, TTPAL, SERINC3, RIPK2, HNF4A, ANKRD46, TOP2A,
MIR4471, NCOR1P1, DPY19L4, L3MBTL1, WFDC5, KCNS1, SGK2, STK4, INSM1, IFT52, FIBIN, BBOX1, GTSF1L, MYBL2, SRSF6, KCNS2, MTERF3, RALGAPA2, CST2, SPMAP1, MIR4727, TLDC2, SAMHD1, CST5, YWHAZ,
NCOA5, ZNF133, SNORA71C, SNORA71B, SNORA71A, SNORA71E, SNORA60, SNHG17, SNHG11, SNORA71D, WFDC12, PI3, SEMG2, POP1, SEMG1, SLC5A12, MUC15, BAALC, CWC25, MATN2, TNS4, XRN2, NKX2-2, LRRC37A11P, SPAG1,
CST1, REXO1L1P, MIR548D1, MIR548AA1, AZIN1, MIR548A3, SNX31, CST9L, MIR663A, MIR663AHG, RALGAPB, OSGIN2, GSDMA, PSMD3, LRRC3C, MIR3616, FGF7P6, NACA4P, ZNF706, MIR5680, OSR2, KLF10, AQP7P1, RRM2B, PAX1,
IGFBP4, RUNX1T1, CST9, CST3, CST4, LOC100131347, ZHX3, STK3, CALB1, CSTL1, TAOK1, CST11, LINC00534, CST13P, CFAP61, NANP, SDC2, FAM182B, DECR1, ANO3, ORMDL3, DCSTAMP, TOX2, LRP12, OTUD6B,
MIR4661, ABHD12, SLC26A7, LINC00339, LINC01432, PTGER4P2-CDK2AP2P2, FAM27B, UBR5, TMEM64, VPS13B, NAPB, GZF1, NXT1, NIPAL2, THBD, SSTR4, RBL1, NBN, DSN1, ZNF337, LINC00656, PYCR3, TIGD5, GSDMD, ODF1,
PIP4P2, C8orf88, RAB5IF, SLA2, TGIF2-RAB5IF, TGIF2, MYL9, DPYS, ZC3H3, NECAB1, NDRG3, CELA3A, CD93, CST8, CCNQ, DUSP9, PNCK, SLC6A8, MAFA, SSR4, IDH3G, PLXNB3, PDZD4, SRPK3, BCAP31,
ABCD1, L1CAM, RHPN1, RHPN1-AS1, MTCL2, ARL5C, BPIFA2, RSPO2, NAPRT, MROH6, PRKACG, EEF1D, TMEM252, FXN, ENY2, MAPRE1, NUDCD1, NINL, BPIFB2, BPIFB6, LOC642236, GFUS, PABIR1, PNMA3, PNMA5,
BPIFB3, BPIFA3, BPIFA1, BPIFB4, BPIFA4P, DNMT3B, CDK12, BGN, RIMS2, OPN1MW, OPN1MW2, AVPR2, NAA10, RENBP, ANKRD20A1, ZPBP2, PLXDC1, LOC284788, FOXA2, LINC00261, GSDMB, BPIFB1, TRHR, ZNF696, NSDHL,
ZFP41, GLI4, EIF3E, TMLHE, GPIHBP1, TOP1MT, FAM74A4, PGM5-AS1, FAM3A, MIR4755, RALYL, IKZF3, TMEM187, MIR3202-2, MIR3202-1, OPN1LW, TEX28, HCFC1, ATP2B3, ZFP92, MIR718, IRAK1, TKTL1, HAUS7, MIR204,
ARHGAP4, BANCR, CDK5RAP1, ZNF623, STAC2, CACNB1, RPL19, COMMD7, SUN5, EIF2S2, ZNF341, CFAP95-DT, PTAR1, LOC100131496, CFAP95, SMC5-DT, ZNF275, MAGEA1, MAMDC2-AS1, EMC2, CHMP4B, LY6E, LY6S-AS1, ROMO1, NRBP2,
PUF60, MIR937, SCRIB, OR52N5, NEUROD2, C20orf144, NECAB3, E2F1, ACTL10, SNTA1, G6PD, IKBKG, NCALD, CBFA2T2, AAR2, MECP2, TREX2, KCNV1, ARHGEF34P, OR2A7, ENTREP1, MAMDC2, RALY, LOC149950, C20orf203,
SPAG4, GRHL2, SYBU, CPNE1, CEMIP2, RBM12, LOC100132352, C9orf57, MIR4664, SACK1H, IQANK1, ADGRB1, CTAG2, GDA, LINC00494, ZNF185, SMIM9, F8, JRK, LYPD2, SLURP1, THEM6, SMC5, ARC, GML,
CYP11B1, PSCA, LOC100288181, LY6K, KLF9, CYP11B2, LY6E-DT, UBE2V2, EPPK1, CBLIF, SNORA70, RPL10, SLC10A3, PTP4A3, PGM5, MROH5, C11ORF48, CSKMT, UQCC3, UBXN1, SNORA57, OR4D11, OR4D9, OR4D10, SCX,
HSF1, BOP1, DGAT1, CATSPERQ, SCRT1, NORAD, EPB41L1, MED1, SLC22A6, FER1L4, NFS1, CSE1L, ABHD17B, SCAND1, MS4A8, TMEM74, MCM4, MIR661, CELA3B, ABRA, CLXN, CCDC166, LINC02878, MAPK15, C9orf85,
CEBPD, ANGPT1, ERGIC3, CEL, DKC1, SNORA36A, MIR664B, GAB3, SNORA56, EXOSC4, FAM135B, SHARPIN, MAF1, CYC1, WDR97, GRINA, GPAA1, PARP10, SPATC1, OPLAH, OR5A2, OR5AN1, EBAG9, NGFR, ZFAND5,
LY6H, GPR20, LINC01300, FBXL20, RBM39, SNORD12C, SNORD12B, ZFAS1, SNORD12, PLAGL2, TSPYL3, DDX27, ZNFX1, STAU1, MIR5698, PALMD, MRPL16, TCN1, PPP1R1B, OR5A1, DNASE1L1, ATP6AP1, TAFAZZIN, GDI1, FAM50A,
LAGE3, PLXNA3, UBL4A, OR10V2P, MS4A2, OOSP2, MS4A3, POFUT1, OR4D6, MS4A10, MS4A15, SLC52A2, FBXL6, LRRN4CL, INTS5, GANAB, B3GAT3, EEF1G, ROM1, TUT1, MTA2, EML3, GNG3, ZMYND8, TRPM3,
EYA2, TRG-AS1, PPP1R16A, PKHD1L1, ZNF34, ZNF251, SCGB1D1, SCGB2A1, LRRC24, LRRC14, C8orf82, ARHGAP39, RECQL4, SLC33A2, GPT, SNHG1, CHRM1, SNORD30, SNORD31, SLC3A2, SNORD22, SNORD25, SNORD27, SNORD26, SNORD29,
SNORD28, GINS1, SLC22A8, LINC00293, PGA3, DENND3, UQCRB, CNBD2, LINC00051, FLNA, MIR4472-1, EMD, MS4A6E, MS4A7, MS4A14, LINC00301, MS4A12, MS4A5, DDX11L10, MS4A13, STX5, CHRAC1, TSNARE1, MS4A1, PLEC,
ZNF707, NCOA3, DLGAP4, MPP1, NOL4L, SLC39A4, VPS28, INCENP, CPSF1, MIR939, MIR1234, RASEF, STX3, TMEM138, CYB561A3, TKFC, ADCK5, DDB1, TONSL, MIR3162, OR10V1, MROH1, C8orf33, MPEG1, DTX4,
FAM111A, HGH1, PXMP4, NXPH3, PREX1, TMEM216, CPSF7, ZNF517, KIF3B, RPL8, COMMD5, ZNF7, OR5M10, FAM111B, ASXL1, ZFPM2, PPDPFL, MIR2053, SCGB1D4, SLC45A4, PRKDC, LOC100287846, MS4A6A, LOC100134868, SLC22A24,
BSCL2, ZNF250, OR5M11, RFK, RPSAP9, TMC1, ALDH1A1, SLC15A3, CD5, TMEM109, PRPF19, VPS37C, CD6, TMEM132A, ZP1, CCDC86, PTGDR2, C9orf153, SCGB1D2, FOXH1, KCNK9, PGA4, EIF6, SACK1C, MMP24,
MS4A4A, NXF1, WDR74, TUT7, ISCA1, TRAPPC9, MIR548AU, GDF5, UQCC1, KIFC2, PSMA7, MTG2, SS18L1, LSM14B, ZNF16, OR6Q1, OSBP, PATL1, TMED10P1, SLC35B1, AGO2, TCAP, PNMT, ZNF252P-AS1, SEPTIN14P20,
SPOP, TLE4, GLYATL1, EFR3A, KCNB1, CEP250, MIR1257, NMRK1, FAM182A, OSTF1, OR5M1, OR5M8, PIP5K1B, ZNF252P, LOC729737, HCK, TM9SF4, C20orf173, OR9I1, UBE2V1, MAP1LC3A, UBQLN1, PGM5P2, CCM2L, PEDS1-UBE2V1,
PEDS1, IDNK, PROCR, OR9Q2, EDEM2, FOXB2, SNAI2, MIR644A, TMEM179B, TMEM223, TAF6L, DYNLRB1, ARFGEF2, BTBD18, OC90, SELENOH, HHLA1, PSAT1, C9orf40, CARNMT1, PTGIS, SULF2, TPSG1, TLE1, CACNA1H,
OR51A4, AGTPBP1, GCNT1, FAM117A, STARD3, PGAP3, MIEN1, MIR4728, VPS13A-AS1, POLR2G, DEFB115, DEFB116, HRH3, VWCE, P2RX3, OR5B17, SDHAF2, OR5B3, OR5B2, OR5B12, OR5B21, OR9Q1, TPSB2, TPSAB1, SLC43A1,
TSR3, BAIAP3, GNPTG, RTN4RL2, UBE2I, TPSD1, SYT7, LRRC10B, MIR4488, SAXO4, LOC440173, RPLP0P2, LOC494127, GAS1, LINC02872, LOC100506834, C1QTNF8, PCA3, OR5AP2, OR5AR1, OR9G1, OR9G9, PRG2, SPATA2, TP53INP2,
APLNR, DEFB122, DEFB121, DEFB123, ZNG1F, FOXD4L6, ASIP, HNRNPUL2, VPS13A, HMGB3P1, OR10W1, TRERNA1, OXR1, GLYATL2, AHNAK, BCAS4, RORB, GLYAT, SSRP1, CNOT12, CHCHD7, DAPK1, OR1S1, OR1S2, CNTF,
OR10Q1, ZFTRAF1, ADNP, DPM1, ZFP91, ZFP91-CNTF, KCNG1, RNF114, DEFB124, ZFAT-AS1, MOCS3, XKR7, LOC440896, ACSS2, TIMM10, SCGB1A1, MYH7B, MIR499A, MIR499B, PRUNE2, SSTR5-AS1, SSTR5, CTSL3P, CTSL, OR5M9,
OR5M3, LINC00028, REM1, GSS, DEFB118, DEFB119, SLC22A25, GOLM1, PGA5, CRAMP1, LINC00968, PENK, GRB7, AHCY, OR8U3, LINC01501, PHF20, DIRAS2, CTNND1, SPATA31D5P, SPATA31D4, SPATA31D3, SPATA31D1, PRG3, SOX8,
OR9G4, LMF1, SCGB2A2, UNKL, MOS, GNA14, BPNT2, SPIN1, LPXN, SLC43A3, HNRNPUL2-BSCL2, TRPM6, LRRC55, ATP6V1H, SLC9A8, HNRNPK, QNG1, RMI1, MIR7-1, PIGU, MED19, TMX2, ZDHHC5, TTC9C, UBE2L6,
LRRC37A, LRRCC1, SMTNL1, NCOA6, SOX17, MCTS2, GKAP1, SNAI1, CLP1, SERPING1, MIR548O2, RP1, S1PR3, MIR4290, LOC286238, NXNL2, CTSLP8, LOC392364, MIR4289, SPATA31E1, LOC286370, ITCH, COL22A1, MIR645, FRMD3,
OR8J1, HM13-AS1, PCCA, NAA35, OR8K1, PCMTD1, HM13, LOC389765, CLEC18C, OR8U1, PCSK5, TRPC4AP, DAGLA, SLC28A3, TMEM204, B4GALT5, MYRF-AS1, SLCO4A1-AS1, SLCO4A1, SPATA31C2, FLJ20518, LRRC69, KCNQ3, OSBPL2, SLC22A10,
ANXA1, MIR3177, CKS2, MIR3153, SECISBP2, RPS20, SNORD54, JPT2, CDK20, TCEA1, MYRF, SHC3, ERBB2, ID1, MIR3193, ANKRD20A4P, UQCC4, RGS20, MRPL15, NFIL3, PDRG1, MIR3910-1, MIR3910-2, HPYR1, IARS1,
RAB3IL1, GGT7, MIR133A2, MIR30D, MIR30B, MIR1-1HG, MIR1-1, CRMA, SDR16C5

Low copy number (561):
MAGI2, TSPAN5, FAT1, TNNT1, FRMD4A, NNT, LOC339975, SMARCA2, SLC10A7, MIR548G, STX11, SSH2, SUZ12P1, SERPINB8, AFF3, LOC389705, PFKFB3, HELT, FGF10, BCAT1, MKI67, NTSR1, PCDH17, TACR1, TNC,
KCNK2, DIP2C, MRPL19, TBC1D5, CELSR1, PTPRE, NAALADL2-AS3, SRRM3, RHBDD1, NRG1, CASP3, PRIMPOL, PAPPA, PLXDC2, ENPP6, DELEC1, LOC728175, CFH, HSP90AA6P, CENPU, PTPRD, CTIF, LINC01093, SLED1, MIR3945,
LOC731424, FREM2, ADAM29, ING2, LOC389247, LOC100506122, COL4A4, HLA-H, CDKN2AIP, RWDD4, TRAPPC11, IQCE, SPATA4, ASB5, SPCS3, CFAP97, COL15A1, WDR17, SLC25A4, LRP2BP, ANKRD37, VEGFC, STOX2, KIAA0825, CHRNA6,
THAP1, MIR4469, UFSP2, CCDC110, CFAP96, ACSL1, AGA, DKK4, VDAC3, SNX25, RNF170, WWC2-AS2, CIBAR1P2, POTEA, LOC441666, EID3, TXNRD1, PDLIM3, SMIM19, CLDN22, CLDN24, WWC2, POLB, FNTA, HGSNAT,
KAT6A, POMK, LOC100130964, MIP, SPRYD4, GLS2, HOOK3, CHRNB3, CNPY2, IL23A, PAN2, APOF, STAT2, LINC00839, KLKB1, FLJ38576, CYP4V2, IRF2, AP3M2, PRIM1, BAZ2A, SNORD59B, PTGES3, NACA, SNORD59A,
ATP5F1B, TIMELESS, RBMS2, OTOAP1, PA2G4, ZC3H10, RPL41, CS, COQ10A, ESYT1, RAB5B, SUOX, MYL6, RNF41, MYL6B, NABP2, SLC39A5, SLC20A2, PMEL, CDK2, DGKA, PYM1, HCG4B, MMP19, TLR3,
MTNR1A, GINS4, PLPP5, MIR486-1, PLAT, NKX6-3, FOXN3, DNAJC14, TMEM198B, ORMDL2, GDF11, SARNP, RDH5, CD63, TAC3, STAR, LSM1, BLOC1S1-RDH5, ITGA7, BLOC1S1, TMT1B, BAG4, RPS26, ANKRD52, IKZF4,
SMARCC2, HSD17B6, ERBB3, EIF4EBP1, ASH2L, LETM2, TRIM16, ADRB3, DDHD2, TM2D2, HTRA4, AVIL, TSFM, METTL1, EEF1AKMT3, F11, GOLGA7, GPM6A, IDO1, ADAM32, OR6C75, OR6C65, OR6C76, OR6C2, OR2AP1,
MYO1A, NEMP1, NAB2, STAT6, OR6C70, OR6C68, SHMT2, MIR1228, COXFA4L2, OR6C4, STAC3, R3HDM2, NXPH4, LRP1, ACKR5, ZBTB39, KLF12, ADAM18, AMIGO2, IKBKB, GOT1L1, FFAR3, ZNF703, AGAP2-AS1, CDK4,
TSPAN31, AGAP2, LOC728024, MIR26A2, PLEKHA2, DTX3, B4GALNT1, ARHGEF25, SLC26A10P, MARCHF9, CALCOCO1, MIR196A2, HOXC12, HOXC10, HOTAIR, HOXC13, HOXC11, HOXC13-AS, F11-AS1, LINC00965, NSD3, ADAM2, OR9K2, ARHGAP9, OR6C3,
INHBE, RDH16, TCIM, SDR9C7, HSP90AA4P, MGC45800, PLPBP, ERLIN2, PCED1B-AS1, PCED1B, MIR4698, LINC03042, TACC1, MIR548AI, RAB11FIP1, BRF2, NPFF, ATF7, LOC100652999, PRR13, AMHR2, TARBP2, MAP3K12, LOC100506844, ATP23,
CTDSP2, PIP4K2C, LOC100240734, LINC02381, HNRNPA1, NFE2, MIR3198-2, CBX5, MIR148B, COPZ1, HOXC8, HOXC9, HOXC6, SP7, SLC61A1, RPAP3, DCTN2, MBD6, SFRP1, INHBC, GPR84, ZNF385A, ITGA5, GTSF1, DDIT3,
MARS1, OR6C6, OR6C74, MIR1305, OR10A7, ADGRA2, ATP5MC2, JAK1, OS9, PCBP2, CSAD, ITGB7, ZNF740, RARG, IGFBP6, SP1, CYP27B1, LOC100240735, SMUG1, MIR615, HOXC5, HOXC4, PFDN5, AAAS, MYG1,
ESPL1, FLJ12825, ENDOU, GLI1, USP17L4, MUCL1, GLYCAM1, PPP1R1A, DCD, LACRT, PDE1B, NCKAP1L, USP17L1, ABCC6P1, NKD1, KCNU1, RHEBL1, FAM186B, KCNH3, MCRS1, SPATS2, LOC100335030, TUBA1C, PRPH, DNAJC22,
TUBA1A, TROAP, C1QL4, TAMALIN, ATG101, ACVR1B, KRT1, KRT3, KRT2, KRT76, ASIC1, SMARCD1, GPD1, KRT18, AQP2, LOC283332, AQP6, AQP5, RACGAP1, BCDIN3D, BCDIN3D-AS1, GPAT4, KRT6B, KRT5, KRT6C,
KRT6A, OR10P1, KRT72, KRT73, KRT74, TERT, KIF5A, NEUROD4, OR6C1, DCTD, RAB11FIP5, RND1, PRKAG1, KMT2D, DDN, WNT10B, DDX23, CACNB3, CCNT1, ADCY6, MIR4701, SNORA2B, SPMIP11, EVA1A, DHH,
TMPRSS12, FMNL3, PRPF40B, CSRNP2, SLC38A2, FIGNL2, LMBR1L, TUBA1B, ANKRD33, NR4A1, SOAT2, LINC00592, KRT7, KRT78, KRT79, MIR1293, LIMA1, CERS5, COX14, KRT77, TMBIM6, KRT81, LOC283335, TESPA1, KRT71,
PCGF1, LBX2-AS1, TLX2, LBX2, MRPL53, MOGS, DOK1, LOXL3, WBP1, AUP1, MTHFD2, DQX1, CCDC142, HTRA2, TTC31, INO80B-WBP1, INO80B, SLC48A1, NEIL3, EMX1, SPR, SFXN5, BOLA3-DT, MOB1A, CCT7,
NOTO, PRADC1, SMYD5, DGUOK, TET3, SORBS2, FKBP11, ARF3, WNT1, LYLDT1, ANP32D, OR8S1, LALBA, SNORA2C, KANSL2, MIR1291, SNORA2A, FBXO41, TPRKB, ACTG2, DUSP11, C2orf78, STAMBP, NAT8B, SLC4A8,
TMT1A, LETMD1, HIGD1C, ADAM9, KRT80, ZNF826P, MIR5000, FAM186A, KRT4, NCKAP5L, FAIM2, DCTN1-AS1, DCTN1, RTKN, WDR54, C2orf81, HK2, SLC4A5, M1AP, SEMA4F, KRT82, HDAC7, RAPGEF3, PAIP2B, MPHOSPH10,
CYP26B1, H1-7, BOLA3, ASB8, PFKM, SENP1, TMEM106C, COL2A1, OR10AD1, CCDC184, MIR5192, FAM161A, CCT4, SNRPG, ZNF638, DRC2, ZNF641, EGR4, NAT8, ALMS1, DAZAP2, BIN2, LINC02874, POU6F1, TFCP2,
SLC11A2, SCN8A, SLC38A4, ACVRL1, KRT86, VAX2, OR7E91P, TEX261, ANKRD53, TMEM17, TGFA, FIGLA, CLEC4F, CELA1, EIF4B, CD207, ZFP42, TIMCC, B3GNT2, SNORA70B, AHSA2P, NAGK, FAM66B, SNORD92, PCYOX1,
SNORD53, TIA1, SMAGP, GALNT6, ATP6V1B1, USP30-AS1, WDR43, VDR, XPO1, UNC5D, SLC38A1
